nuclear pore complex assembly
Gallus gallus, Gene Ontology annotations

The aggregation, arrangement and bonding together of a set of components to form a nuclear pore complex.

Identifier: GO:0051292
Synonyms: NPC assembly; nuclear pore assembly; nuclear pore biogenesis; nuclear pore biosynthesis; nuclear pore complex biogenesis; nuclear pore complex biosynthesis
Parent terms: is a nuclear pore organization; is a pore complex assembly
Aspect: biological process
Evidence codes: IEA electronic annotation

Genes annotated directly: involved in, IEA (7):
AHCTF1, FXR1, NDC1, NUP107, NUP153, NUP205, NUP98
